# Human adenovirus 12 maturation protein (protein IVA2)

Organism: Homo sapiens
Source: Enrichr library Virus-Host PPI P-HIPSTer 2020
Set type: human proteins that interact, or are predicted to interact, with a virus or viral protein
Resource: http://phipster.org/

Genes (54):
- ABCC9 (ATP binding cassette subfamily C member 9)
- ABCA12 (ATP binding cassette subfamily A member 12)
- ABCC10 (ATP binding cassette subfamily C member 10)
- FN1 (fibronectin 1)
- ABCC6 (ATP binding cassette subfamily C member 6)
- CDK2 (cyclin dependent kinase 2)
- ABCC11 (ATP binding cassette subfamily C member 11)
- ABCB11 (ATP binding cassette subfamily B member 11)
- ABCC12 (ATP binding cassette subfamily C member 12)
- CFTR (CF transmembrane conductance regulator)
- CSNK2A1 (casein kinase 2 alpha 1)
- ABCA7 (ATP binding cassette subfamily A member 7)
- ABCF2 (ATP binding cassette subfamily F member 2)
- YWHAB (tyrosine 3-monooxygenase/tryptophan 5-monooxygenase activation protein beta)
- YWHAE (tyrosine 3-monooxygenase/tryptophan 5-monooxygenase activation protein epsilon)
- STAT3 (signal transducer and activator of transcription 3)
- YWHAQ (tyrosine 3-monooxygenase/tryptophan 5-monooxygenase activation protein theta)
- ABCA6 (ATP binding cassette subfamily A member 6)
- ABCG8 (ATP binding cassette subfamily G member 8)
- ABCA1 (ATP binding cassette subfamily A member 1)
- ATM (ATM serine/threonine kinase)
- ABCB4 (ATP binding cassette subfamily B member 4)
- OPA1 (OPA1 mitochondrial dynamin like GTPase)
- VCP (valosin containing protein)
- BRCA1 (BRCA1 DNA repair associated)
- STAT1 (signal transducer and activator of transcription 1)
- TK1 (thymidine kinase 1)
- YWHAZ (tyrosine 3-monooxygenase/tryptophan 5-monooxygenase activation protein zeta)
- ABCC8 (ATP binding cassette subfamily C member 8)
- GSK3B (glycogen synthase kinase 3 beta)
- TERF1 (telomeric repeat binding factor 1)
- TAP1 (transporter 1, ATP binding cassette subfamily B member)
- SFN (stratifin)
- SRC (SRC proto-oncogene, non-receptor tyrosine kinase)
- ABCA13 (ATP binding cassette subfamily A member 13)
- ABCA9 (ATP binding cassette subfamily A member 9)
- B2M (beta-2-microglobulin)
- ABCA10 (ATP binding cassette subfamily A member 10)
- ABCG1 (ATP binding cassette subfamily G member 1)
- ABCE1 (ATP binding cassette subfamily E member 1)
- YWHAG (tyrosine 3-monooxygenase/tryptophan 5-monooxygenase activation protein gamma)
- DHX15 (DEAH-box helicase 15)
- ABCF3 (ATP binding cassette subfamily F member 3)
- BAG3 (BAG cochaperone 3)
- RAD23B (RAD23 nucleotide excision repair protein B)
- TERF2 (telomeric repeat binding factor 2)
- ESR1 (estrogen receptor 1)
- TAP2 (transporter 2, ATP binding cassette subfamily B member)
- UBC (ubiquitin C)
- VCAM1 (vascular cell adhesion molecule 1)
- ABCC3 (ATP binding cassette subfamily C member 3)
- ABCB10 (ATP binding cassette subfamily B member 10)
- YWHAH (tyrosine 3-monooxygenase/tryptophan 5-monooxygenase activation protein eta)
- GRB2 (growth factor receptor bound protein 2)
